GO term: glutamyl-tRNA aminoacylation
Species: Candida parapsilosis CDC317
Database: Gene Ontology annotations
Description: The process of coupling glutamate to glutamyl-tRNA, catalyzed by glutamyl-tRNA synthetase. The glutamyl-tRNA synthetase is a class-I synthetase. The activated amino acid is transferred to the 2'-OH group of a glutamic acid-accetping tRNA. The 2'-O-aminoacyl-tRNA will ultimately migrate to the 3' position via transesterification.
Identifier: GO:0006424
Parent terms: is a tRNA aminoacylation for protein translation
Aspect: biological process
Evidence codes: IEA electronic annotation

Genes annotated directly (1):
- CPAR2_802340 (glutamate--tRNA ligase): acts upstream of or within, IEA
